BEND6
Homo sapiens, miEAA, miRTarBase mature

microRNAs (8):
hsa-miR-1299, hsa-miR-452-5p, hsa-miR-4676-3p, hsa-miR-6128, hsa-miR-622, hsa-miR-6870-3p, hsa-miR-875-3p, hsa-miR-892c-3p
